Relations of Homo sapiens ANKS1A in curated interaction databases, through Pathway Commons

ANKS1A interacts with ABI2 (BioGRID) [PMID 32296183]; ACTMAP (BioGRID) [PMID 32296183]; ALDOC (BioGRID) [PMID 32296183]; ANKRD55 (BioGRID) [PMID 32296183]; AP2B1 (BioGRID) [PMID 34079125]; ARAP3 (BioGRID) [PMID 17314030]; ARHGAP10 (IntAct/BioGRID) [PMID 25814554]; ASB6 (BioGRID) [PMID 33961781]; BAG3 (BioGRID) [PMID 23824909]; BCAR1 (BioGRID) [PMID 32296183]; BICD2 (BioGRID) [PMID 28718761]; BLZF1 (BioGRID) [PMID 32296183]; C17orf50 (BioGRID) [PMID 32296183]; C22orf39 (BioGRID) [PMID 32296183]; C3orf36 (BioGRID) [PMID 32296183]; C9orf152 (BioGRID) [PMID 32296183]; CADPS (BioGRID) [PMID 32296183]; CASS4 (IntAct) [PMID 31413325]; CCDC184 (BioGRID) [PMID 32296183]; CCDC33 (BioGRID) [PMID 32296183]; CCNF (BioGRID) [PMID 36114006]; CCT8L2 (BioGRID) [PMID 33961781]; CD2AP (IntAct) [PMID 31413325]; CFTR (IntAct) [PMID 36012204]; CHCHD3 (BioGRID) [PMID 32296183].
ANKS1A interacts with CIAO2A (BioGRID) [PMID 33961781]; CREBBP (BioGRID) [PMID 32238831]; CYSRT1 (BioGRID) [PMID 32296183]; D2HGDH (BioGRID) [PMID 33961781]; DAB2IP (IntAct/BioGRID) [PMID 28514442, 32296183, 33961781]; DEF6 (IntAct/BioGRID) [PMID 26186194, 28514442, 33961781]; DNPEP (BioGRID) [PMID 22863883]; DOK3 (IntAct/BioGRID) [PMID 25814554, 32296183]; DYNC1LI1 (BioGRID) [PMID 28718761]; EEF1AKMT3 (BioGRID) [PMID 33961781]; EGFR (IntAct/BioGRID) [PMID 16273093, 24658140, 25402006, 31980649, 35384245]; EPHA1 (IntAct) [PMID 31413325]; EPHA8 (BioGRID) [PMID 20100865]; ERBB2 (IntAct/BioGRID) [PMID 16273093]; ERBB4 (IntAct/BioGRID) [PMID 16273093]; ESM1 (BioGRID) [PMID 32296183]; EZH2 (BioGRID) [PMID 27634302]; FAM217B (BioGRID) [PMID 32296183]; FAM221A (BioGRID) [PMID 32296183]; FAM86C1P (BioGRID) [PMID 32296183]; FCHSD2 (BioGRID) [PMID 32296183]; FGFR4 (IntAct/BioGRID) [PMID 35384245]; FHL5 (BioGRID) [PMID 32296183]; GOLGA2 (BioGRID) [PMID 32296183]; GPRIN2 (BioGRID) [PMID 32296183].
ANKS1A interacts with GSK3A (BioGRID) [PMID 36779422]; GSK3B (BioGRID) [PMID 36779422]; GSTM3 (BioGRID) [PMID 33961781]; HIF1AN (IntAct/BioGRID) [PMID 26972000, 28514442, 29426014, 33961781]; HNRNPL (BioGRID) [PMID 28611215]; HOXA1 (BioGRID) [PMID 32296183]; HOXC8 (BioGRID) [PMID 32296183]; ID3 (BioGRID) [PMID 32296183]; IKZF3 (BioGRID) [PMID 32296183]; ISCA2 (BioGRID) [PMID 32296183]; ITIH6 (BioGRID) [PMID 32296183]; KCTD14 (BioGRID) [PMID 33961781]; KCTD9 (BioGRID) [PMID 32296183]; KEAP1 (BioGRID) [PMID 32296183]; KIAA1328 (BioGRID) [PMID 32296183]; KLF15 (IntAct/BioGRID) [PMID 25814554]; KLHL26 (BioGRID) [PMID 32296183]; KPRP (BioGRID) [PMID 32296183]; KRAS (BioGRID) [PMID 34079125]; KRT31 (BioGRID) [PMID 32296183]; KRT34 (BioGRID) [PMID 32296183]; KRT39 (BioGRID) [PMID 32296183]; KRT75 (BioGRID) [PMID 32296183]; KRT83 (BioGRID) [PMID 32296183]; KRTAP10-11 (BioGRID) [PMID 32296183].
ANKS1A interacts with KRTAP10-8 (BioGRID) [PMID 32296183]; KRTAP10-9 (BioGRID) [PMID 32296183]; KRTAP11-1 (BioGRID) [PMID 32296183]; KRTAP19-7 (BioGRID) [PMID 32296183]; KRTAP4-2 (BioGRID) [PMID 32296183]; KRTAP6-2 (BioGRID) [PMID 32296183]; KRTAP9-3 (BioGRID) [PMID 32296183]; LASP1 (BioGRID) [PMID 32296183]; LHX2 (BioGRID) [PMID 32296183]; LNX1 (BioGRID) [PMID 32296183]; MAPT (BioGRID) [PMID 36634849]; MARCKS (BioGRID) [PMID 34079125]; MBD3L1 (BioGRID) [PMID 32296183]; MED20 (BioGRID) [PMID 32296183]; MEOX2 (BioGRID) [PMID 32296183]; MID2 (BioGRID) [PMID 32296183]; MTUS2 (BioGRID) [PMID 32296183]; NAA40 (BioGRID) [PMID 33916271]; NADSYN1 (BioGRID) [PMID 32296183]; NBPF19 (BioGRID) [PMID 32296183]; NDN (IntAct) [PMID 32529326]; NEDD9 (BioGRID) [PMID 32296183]; NFKBIB (BioGRID) [PMID 33961781]; NHLRC2 (IntAct/BioGRID) [PMID 25814554]; NOTCH2NLA (BioGRID) [PMID 32296183].
ANKS1A interacts with NPAS1 (BioGRID) [PMID 33961781]; NPRL2 (BioGRID) [PMID 33961781]; NT5C (BioGRID) [PMID 33961781]; NUTM2F (BioGRID) [PMID 32296183]; PACSIN2 (BioGRID) [PMID 22863883]; PIK3R3 (IntAct/BioGRID) [PMID 25814554]; PLBD1 (BioGRID) [PMID 33961781]; PRDM6 (BioGRID) [PMID 32296183]; PRKAR1B (BioGRID) [PMID 32296183]; PRKN (BioGRID) [PMID 35256949]; PSG11 (BioGRID) [PMID 33961781]; PTPN12 (BioGRID) [PMID 22863883]; QKI (BioGRID) [PMID 33961781]; RAC1 (BioGRID) [PMID 31871319]; RAC3 (BioGRID) [PMID 31871319]; RANBP3 (IntAct/BioGRID) [PMID 25814554]; RB1 (IntAct/BioGRID) [PMID 25814554]; RFXANK (BioGRID) [PMID 33961781]; RIN1 (IntAct/BioGRID) [PMID 28514442, 32296183, 33961781]; RIN3 (IntAct/BioGRID) [PMID 32552912]; RNF144B (BioGRID) [PMID 32296183]; RNF43 (BioGRID) [PMID 34702444]; RORB (BioGRID) [PMID 32296183]; RPA1 (BioGRID) [PMID 35831314]; RPN1 (IntAct/BioGRID) [PMID 30021884].
ANKS1A interacts with RUSC1 (BioGRID) [PMID 32296183]; SCN5A (BioGRID) [PMID 32296183]; SFN (IntAct/BioGRID) [PMID 15778465, 36931259]; SH3KBP1 (BioGRID) [PMID 32296183]; SHC1 (IntAct/BioGRID) [PMID 31980649]; SHISA6 (BioGRID) [PMID 32296183]; SIRT6 (BioGRID) [PMID 33961781]; SLC15A2 (BioGRID) [PMID 32296183]; SMARCD1 (IntAct/BioGRID) [PMID 25814554]; SNX27 (BioGRID) [PMID 34315543]; SORBS3 (BioGRID) [PMID 32296183]; SPATA12 (BioGRID) [PMID 32296183]; SPRED1 (BioGRID) [PMID 32296183]; SYNGAP1 (BioGRID) [PMID 33961781]; TOX2 (BioGRID) [PMID 32296183]; TP53BP1 (BioGRID) [PMID 32296183]; TRIM14 (BioGRID) [PMID 29053956]; TRIM25 (BioGRID) [PMID 29117863]; TRIM29 (BioGRID) [PMID 32296183]; TRIM47 (BioGRID) [PMID 22863883]; TRIT1 (IntAct/BioGRID) [PMID 25814554]; UBC (BioGRID) [PMID 20100865]; UBXN6 (BioGRID) [PMID 33961781]; USP54 (BioGRID) [PMID 32296183]; USP7 (BioGRID) [PMID 32296183].
ANKS1A interacts with VIRMA (BioGRID) [PMID 29507755]; YWHAB (IntAct/BioGRID) [PMID 24255178, 28514442, 33961781, 35271311, 36931259]; YWHAE (IntAct/BioGRID) [PMID 35271311, 36931259]; YWHAG (IntAct/BioGRID) [PMID 15324660, 17353931, 28514442, 33961781, 35271311, 36931259]; YWHAH (IntAct/BioGRID) [PMID 28514442, 33961781, 35271311, 36931259]; YWHAQ (IntAct/BioGRID) [PMID 28514442, 33961781, 36931259]; YWHAZ (IntAct/BioGRID) [PMID 28514442, 33961781, 35271311, 36931259]; ZBTB32 (BioGRID) [PMID 32296183]; ZBTB42 (BioGRID) [PMID 32296183]; ZC2HC1C (BioGRID) [PMID 32296183]; ZNF135 (BioGRID) [PMID 32296183].